# monoamine:proton antiporter activity (GO:0015311)

Organism: Homo sapiens
Source: miEAA, GO Annotations indirect mature

microRNAs (12):
hsa-miR-1207-5p, hsa-miR-183-5p, hsa-miR-193b-3p, hsa-miR-31-5p, hsa-miR-431-5p, hsa-miR-4639-5p, hsa-miR-4736, hsa-miR-4742-5p, hsa-miR-4763-3p, hsa-miR-6507-5p, hsa-miR-6875-3p, hsa-miR-7150
